Organism: Homo sapiens
Source: miEAA, miRPathDB GO Biological process mature

microRNAs (4):
- hsa-miR-18a-5p
- hsa-miR-214-3p
- hsa-miR-378a-3p
- hsa-miR-23a-3p

microRNA set: positive regulation of alkaline phosphatase activity
